Gene set: Melanoma A-375 BTO:0002806 Urea Rep2
Species: Homo sapiens
Database: Enrichr library ProteomicsDB 2020
Set type: proteins with high abundance in a cell line or tissue by mass spectrometry
Resource: https://www.proteomicsdb.org/

Genes (179):
POLI, MIF, RPL10A, ACO1, ELOVL1, FAAP100, USP40, KRT17, SREBF2, PPT2, PTGES, POFUT1, CSPP1, REST, LIMCH1, SDHAF2, SLC30A1, TRERF1, EPC1, RMDN3, ARHGAP39, UBQLN2, GTF2IRD1, KCNK1, PSAT1,
PABPC1, RANBP6, ARF4, ZBTB2, SLC3A2, B4GALT7, NSUN2, CBFA2T2, BANF1, BUB3, PC, ENO3, PTGR1, RBBP4, SUB1, PGK1, TOMM6, GLT8D1, TTC21B, DNAJA1, METTL1, TBX3, SIK2, BARD1, AGTRAP,
CAST, STARD13, MGST1, CDA, B4GALT1, ITGB8, SLC7A6, RAB31, TIMM23, ATP5PF, NACA, RPLP2, PLA2G4A, ADGRE5, TMEM165, EIF5A, FDPS, TNRC6C, SLCO4A1, SENP6, GCHFR, EEF1B2, PHGDH, TFPI, TMEM50A,
RBMS1, PLP2, PCBP1, CEP164, IQGAP1, LYST, PON2, ATP5MF, KYNU, MPZL1, NFIA, SNX14, XRCC5, HTRA1, ANTXR1, B4GALT5, SLC39A14, PHF21A, RGL2, GPRC5A, HSPB8, CLGN, TRMT112, SORBS2, COL7A1,
CYB5R3, HSPE1, DEGS1, GDA, ADAT1, UQCRC1, PDHB, KDM6A, LATS1, TNRC18, SQSTM1, TAGLN2, PPIA, PDE4D, LMTK2, RPLP1, TMEM14C, MGST3, EVI5, TOMM7, BKGD, TARS1, PRDX4, SLC30A5, CHCHD2,
TKT, AHDC1, PHF12, VAMP3, NDEL1, BCL7B, PLOD1, FCER1G, TPCN1, SLC7A2, MANSC1, PLXNA2, SOD2, DYNLL1, CASZ1, RPL11, FBXO11, AKR1C2, BCOR, H3-3B, PLS3, HADH, RPS6, UQCRFS1, NNT,
SURF2, UQCRH, EBP, RAD1, CDC26, PDE3A, LMAN1, CLN3, XRCC6, EIF4A1, MAPK1IP1L, RAC1, MT-CO1, CSRP1, SRM, TIMM22, ACTB, SLC38A5, RBBP7, CUTA, CD55, VASN, OSGEPL1, SRP9, LARP6,
FLNB, BASP1, CPS1, RPL10
